Organism: Homo sapiens
Source: Probes & Drugs

Targets (4):
- GAA (alpha glucosidase): biochemical pActivity 5.57
- MGAM (maltase-glucoamylase): biochemical pActivity 5.57
- MGAM2 (maltase-glucoamylase 2 (putative)): biochemical pActivity 5.57
- SI (sucrase-isomaltase): biochemical pActivity 5.57

Compound: TERPHENYLLIN
